Set: Leukemia B-cell chronic
Species: Homo sapiens
Database: Enrichr library Rare Diseases GeneRIF Gene Lists
Set type: genes associated with a disease
Resource: https://www.ncbi.nlm.nih.gov/gene/about-generif

Genes (107):
- IL15 (interleukin 15)
- LPL (lipoprotein lipase)
- MYC (MYC proto-oncogene, bHLH transcription factor)
- IL10 (interleukin 10)
- CD200 (CD200 molecule)
- BIRC3 (baculoviral IAP repeat containing 3)
- BCL2L11 (BCL2 like 11)
- ZAP70 (zeta chain of T cell receptor associated protein kinase 70)
- NOTCH1 (notch receptor 1)
- MIR155 (microRNA 155)
- SYK (spleen associated tyrosine kinase)
- CD38 (CD38 molecule)
- SOX11 (SRY-box transcription factor 11)
- DPP4 (dipeptidyl peptidase 4)
- IGH (immunoglobulin heavy locus)
- BCL2L1 (BCL2 like 1)
- NOTCH2 (notch receptor 2)
- CD40 (CD40 molecule)
- IFNG (interferon gamma)
- TNF (tumor necrosis factor)
- SLAMF1 (signaling lymphocytic activation molecule family member 1)
- MS4A1 (membrane spanning 4-domains A1)
- CCND1 (cyclin D1)
- ABCB1 (ATP binding cassette subfamily B member 1)
- IL4 (interleukin 4)
- CD160 (CD160 molecule)
- HCLS1 (hematopoietic cell-specific Lyn substrate 1)
- VEGFA (vascular endothelial growth factor A)
- CD44 (CD44 molecule (IN blood group))
- BBC3 (BCL2 binding component 3)
- TCL1A (TCL1 family AKT coactivator A)
- IL1B (interleukin 1 beta)
- CASP8 (caspase 8)
- ATM (ATM serine/threonine kinase)
- CCND2 (cyclin D2)
- CCR7 (C-C motif chemokine receptor 7)
- MYD88 (MYD88 innate immune signal transduction adaptor)
- IGHV3-21 (immunoglobulin heavy variable 3-21)
- CXCL12 (C-X-C motif chemokine ligand 12)
- ROR1 (ROR family WNT receptor 1)
- CD5 (CD5 molecule)
- AICDA (activation induced cytidine deaminase)
- IL21 (interleukin 21)
- CD37 (CD37 molecule)
- ITGA4 (integrin subunit alpha 4)
- MTHFR (methylenetetrahydrofolate reductase)
- TLR7 (toll like receptor 7)
- BCL6 (BCL6 transcription repressor)
- MAPK1 (mitogen-activated protein kinase 1)
- HLA-G (major histocompatibility complex, class I, G)
- FCMR (Fc mu receptor)
- BRAF (B-Raf proto-oncogene, serine/threonine kinase)
- PDCD1 (programmed cell death 1)
- LTA (lymphotoxin alpha)
- FMOD (fibromodulin)
- PRKD2 (protein kinase D2)
- STAT3 (signal transducer and activator of transcription 3)
- AKT1 (AKT serine/threonine kinase 1)
- TLR9 (toll like receptor 9)
- S1PR1 (sphingosine-1-phosphate receptor 1)
- PLCG2 (phospholipase C gamma 2)
- MIR15A (microRNA 15a)
- FCGR2A (Fc gamma receptor IIa)
- TP73 (tumor protein p73)
- CD180 (CD180 molecule)
- TNFRSF13C (TNF receptor superfamily member 13C)
- BTK (Bruton tyrosine kinase)
- PMAIP1 (phorbol-12-myristate-13-acetate-induced protein 1)
- MIR16-1 (microRNA 16-1)
- TP53 (tumor protein p53)
- TNFRSF13B (TNF receptor superfamily member 13B)
- RELA (RELA proto-oncogene, NF-kB subunit)
- TLR4 (toll like receptor 4)
- CXCL8 (C-X-C motif chemokine ligand 8)
- JAK2 (Janus kinase 2)
- CXCR5 (C-X-C motif chemokine receptor 5)
- PIK3CA (phosphatidylinositol-4,5-bisphosphate 3-kinase catalytic subunit alpha)
- NAT2 (N-acetyltransferase 2)
- TNFSF13B (TNF superfamily member 13b)
- CDKN1A (cyclin dependent kinase inhibitor 1A)
- IRF4 (interferon regulatory factor 4)
- MMP9 (matrix metallopeptidase 9)
- MCL1 (MCL1 apoptosis regulator, BCL2 family member)
- TNFSF13 (TNF superfamily member 13)
- CXCR4 (C-X-C motif chemokine receptor 4)
- SF3B1 (splicing factor 3b subunit 1)
- CD40LG (CD40 ligand)
- IL6 (interleukin 6)
- LEF1 (lymphoid enhancer binding factor 1)
- FCER2 (Fc epsilon receptor II)
- GSTT1 (glutathione S-transferase theta 1)
- ARL11 (ARF like GTPase 11)
- PRKCB (protein kinase C beta)
- NFKB1 (nuclear factor kappa B subunit 1)
- P2RX7 (purinergic receptor P2X 7)
- FCGR3A (Fc gamma receptor IIIa)
- BCL2 (BCL2 apoptosis regulator)
- EZH2 (enhancer of zeste 2 polycomb repressive complex 2 subunit)
- MIR34A (microRNA 34a)
- CASP3 (caspase 3)
- CDKN1B (cyclin dependent kinase inhibitor 1B)
- CLLU1 (chronic lymphocytic leukemia up-regulated 1)
- MDM2 (MDM2 proto-oncogene)
- TERT (telomerase reverse transcriptase)
- ANGPT2 (angiopoietin 2)
- HSP90AA1 (heat shock protein 90 alpha family class A member 1)
- BAX (BCL2 associated X, apoptosis regulator)
